# Emotional Abuse

Organism: Homo sapiens
Source: Harmonizome dataset DisGeNET Gene-Phenotype Associations
Set type: phenotype
Association: gene-phenotype associations curated from genetic association studies
Measurement: genetic association by data aggregation from genome-wide association and other genetic association studies

Genes (12):
AMY1A, AMY1B, AMY1C, BDNF, FOXP2, GRN, IFNG, IL6, MAOA, NR3C1, SLC6A3, SLC6A4

Link: https://www.disgenet.org/browser/0/1/0/C0730557
